Organism: Mus musculus
Source: MSigDB 2026.2.Mm, Reactome pathways

Members (29):
Adh1 Akr1c20 Rdh10 Crabp1 Akr1c12 Cyp26a1 Dhrs4 Akr1c14 Rdh11 Aldh1a3 Adh4 Dhrs3 Aldh1a1 Rdh14 Cyp26c1 Akr1c13 Rdh5 Akr1c19 Sdr16c5 Cyp26b1 Aldh1a2 Aldh8a1 Akr1c21 Rdh13 Dhrs9
Akr1cl Akr1c6 Rdh1 Akr1c18

Gene list: REACTOME_RA_BIOSYNTHESIS_PATHWAY
RA biosynthesis pathway
Exact source: R-MMU-5365859
